Set: GOCC_CHROMATOID_BODY
Species: Homo sapiens
Database: MSigDB 2026.2.Hs, GO cellular component
Description: chromatoid body
Exact source: GO:0033391

Members (14):
BMAL1, CLOCK, DDX25, DDX6, EIF4E, MAEL, PIWIL1, PIWIL2, PRRC2A, SMG1, TDRD1, TDRD5, TDRD6, TDRD7
